Organism: Homo sapiens
Source: Harmonizome dataset DisGeNET Gene-Disease Associations
Set type: disease
Association: gene-disease associations curated from genetic association studies
Measurement: genetic association by data aggregation from genome-wide association and other genetic association studies

Genes (27):
- TGFB1 (transforming growth factor beta 1)
- TNF (tumor necrosis factor)
- HLA-DQB1 (major histocompatibility complex, class II, DQ beta 1)
- NOS2 (nitric oxide synthase 2)
- CCL3 (C-C motif chemokine ligand 3)
- IL4R (interleukin 4 receptor)
- REN (renin)
- SPP1 (secreted phosphoprotein 1)
- CCR5 (C-C motif chemokine receptor 5)
- FBN2 (fibrillin 2)
- IL10 (interleukin 10)
- VWF (von Willebrand factor)
- POMC (proopiomelanocortin)
- GAPDH (glyceraldehyde-3-phosphate dehydrogenase)
- TLR9 (toll like receptor 9)
- IL13 (interleukin 13)
- IL15 (interleukin 15)
- IFNG (interferon gamma)
- IL5 (interleukin 5)
- GOT2 (glutamic-oxaloacetic transaminase 2)
- RNASE3 (ribonuclease A family member 3)
- MAPK14 (mitogen-activated protein kinase 14)
- APOE (apolipoprotein E)
- CNR1 (cannabinoid receptor 1)
- STAT3 (signal transducer and activator of transcription 3)
- ICAM1 (intercellular adhesion molecule 1)
- SOD1 (superoxide dismutase 1)

Set: Schistosomiasis Mansoni
Link: https://www.disgenet.org/browser/0/1/0/C0036330
